Disease: protein-losing enteropathy
Species: Homo sapiens
Database: Rat Genome Database disease ontology annotations
Description: Pathological conditions in the INTESTINES that are characterized by the gastrointestinal loss of serum proteins, including SERUM ALBUMIN; IMMUNOGLOBULINS; and at times LYMPHOCYTES. Severe condition can result in HYPOGAMMAGLOBULINEMIA or LYMPHOPENIA. Protein-losing enteropathies are associated with a number of diseases including INTESTINAL LYMPHANGIECTASIS; WHIPPLE'S DISEASE; and NEOPLASMS of the SMALL INTESTINE.
Identifier: DOID:10611
Synonyms: CD55-RELATED CONDITION; CHAPLE; COMPLEMENT HYPERACTIVATION, ANGIOPATHIC THROMBOSIS, AND PROTEIN-LOSING ENTEROPATHY; COMPLEMENT HYPERACTIVATION-ANGIOPATHIC THROMBOSIS-PROTEIN-LOSING ENTEROPATHY SYNDROME; Exudative Enteropathies; Exudative Enteropathy
Parent terms: is a intestinal disease
Evidence codes: EXP inferred from experiment; IAGP association of genotype and phenotype

Genes annotated directly (6):
- AGRN (agrin): IAGP from ClinVar PMID:25741868
- ANTXR2 (ANTXR cell adhesion molecule 2): IAGP from ClinVar PMID:12973667
- C3 (complement C3): IAGP from ClinVar PMID:25741868
- CD55 (CD55 molecule (Cromer blood group)): EXP from CTD; IAGP from ClinVar; IAGP from OMIM; 4 more
- TMEM208 (transmembrane protein 208): IAGP from ClinVar PMID:25741868
- XDH (xanthine dehydrogenase): IAGP from ClinVar PMID:25741868
